CST7 (Homo sapiens): relations recorded in MSigDB transcription factor motif sets

CST7 has its expression controlled by JUN; MAFG; NFE2; NFE2L1.